Disease: hereditary nonpolyposis colorectal cancer type 7
Species: Danio rerio
Database: Alliance of Genome Resources disease annotations
Description: A Lynch syndrome that has material basis in mutation in the MLH3 gene on chromosome 14q24.3.
Identifier: DOID:0070276
Synonyms: hereditary nonpolyposis colorectal cancer-7; HNPCC7; MLH3-related Lynch syndrome
Parent terms: is a Lynch syndrome
Evidence codes: IEA electronic annotation

Associated genes (1):
- mlh3 (mutL homolog 3 (E. coli)): implicated via orthology, IEA based on MLH3 (Hsa), MLH3 (Sce)
